# pretibial dystrophic epidermolysis bullosa

Organism: Rattus norvegicus
Source: Rat Genome Database disease ontology annotations
Evidence codes: ISO sequence orthology

An epidermolysis bullosa dystrophica that is characterized by recurrent blistering and scarring, mainly in the pretibial area and that has material basis in heterozygous or compound heterozygous mutation in the type VII collagen gene (COL7A1) on chromosome 3p21. The lesions often show lichenoid features. Pretibial epidermolysis bullosa is allelic to autosomal dominant and recessive dystrophic epidermolysis bullosa.

Genes annotated directly (3):
- Col7a1 (collagen type VII alpha 1 chain): ISO from CTD; ISO from OMIM; ISO from ClinVar PMID:10084325
- Lamb3 (laminin subunit beta 3): ISO from ClinVar PMID:10577906
- Pkp1 (plakophilin 1): ISO from ClinVar PMID:25741868

Identifier: DOID:0080988
Synonyms: Epidermolysis Bullosa Dystrophica, Pretibial; pretibial DEB; Pretibial Epidermolysis Bullosa
Parent terms: is a epidermolysis bullosa dystrophica
